Organism: Mus musculus
Source: Enrichr library MGI Mammalian Phenotype Level 4 2024
Set type: genes associated with a phenotype
Resource: http://www.informatics.jax.org/

Genes (14):
Ccr3, Col17a1, Coro1a, Dusp1, Inpp5d, Kit, Lilrb4a, Mmp24, Nf1, Orai2, Ormdl3, Pla2g4a, Lat2, Spred1

Gene set: Increased Mast Cell Degranulation MP:0008764
